Organism: Schizosaccharomyces pombe
Source: Gene Ontology annotations
Aspect: molecular function
Evidence codes: EXP inferred from experiment; IEA electronic annotation

Genes annotated directly (1):
- dus2: enables, EXP (part of tRNA dihydrouridine synthesis) PMID:34798057; IEA

GO term: tRNA-dihydrouridine20 synthase activity
Catalysis of the reaction: a 5,6-dihydrouracil20 in tRNA + NAD(P) = H+ + a uracil20 in tRNA + NAD(P)H.
Identifier: GO:0102264
Parent terms: is a tRNA dihydrouridine synthase activity
